Setophaga palmarum: curated Gene Ontology annotations
Source: UniProt-GOA
Evidence codes: ISS sequence or structural similarity

absorption of visible light (biological process, GO:0016038)
- SWS2 (G-protein coupled receptors family 1 profile domain-containing protein): involved in, ISS
- SWS1 (G-protein coupled receptors family 1 profile domain-containing protein): involved in, ISS
